Gene set: amplitude of sinusoidal movement variant WBPhenotype:0004022
Species: Caenorhabditis elegans
Database: WormEnrichr library Phenotypes WormBase 2018
Set type: genes associated with a phenotype

Genes (220):
osm-9 npr-11 unc-80 unc-76 acr-6 acr-23 ins-18 trp-4 egl-50 srp-8 flp-7 unc-118 egl-46 unc-3 lev-8 T10A3.2 flp-12 dnc-1 pcca-1 egl-28 egl-7 unc-75 nlp-1 snf-6 apb-1
acd-2 sma-3 ins-27 21ur-8078 ins-16 ins-31 egl-1 ser-7 nlp-20 nlp-12 C27H5.10 unc-42 egl-11 ins-22 acr-21 egl-18 gpa-16 egl-36 unc-34 ocr-3 ets-10 npr-20 21ur-14233 gpa-13 npr-4
npr-12 flp-13 flp-10 snf-7 lon-2 hcf-1 asic-2 acr-18 gld-1 trpa-2 flp-21 ser-2 snf-10 lig-4 del-4 unc-40 C29E6.8 acr-7 snf-1 acr-3 unc-101 gpa-14 flp-16 unc-127 unc-55
snf-2 C27H5.9 unc-44 flp-28 acr-19 egl-2 sem-4 gpa-17 unc-7 acc-4 dkf-1 C02D4.9 unc-68 snf-4 eat-16 snf-8 egl-27 T10A3.5 W07E11.1 ins-15 gpa-12 flp-1 unc-122 lov-1 egl-33
gpa-15 ric-19 egl-4 unc-104 egl-40 egl-14 unc-1 cat-2 gpa-10 unc-116 egl-21 acr-15 ins-2 ins-35 unc-69 unc-103 acr-11 sup-9 npr-1 ins-25 vab-7 npr-3 tba-1 sma-2 egl-31
nlp-17 tbh-1 gpc-1 snf-5 C15C8.6 unc-18 egl-9 dop-4 21ur-14100 unc-32 unc-38 delm-2 unc-10 ins-4 asic-1 npr-13 unc-8 mir-124 21ur-13027 daf-7 delm-1 sng-1 flr-1 egl-5 unc-30
ins-3 egl-23 unc-77 egl-15 nlp-15 npr-5 rab-3 nlp-3 unc-26 tdc-1 dop-2 unc-60 unc-89 egl-8 ZK1010.t1 unc-105 unc-86 egl-30 nhr-95 gpa-3 acr-9 acd-5 egl-49 egl-12 ins-30
egl-19 pkc-1 21ur-4646 egl-32 pdl-1 egl-13 nca-2 21ur-4260 unc-9 egl-17 del-9 npr-10 ins-28 21ur-5158 unc-108 ser-4 daf-3 21ur-7268 dop-1 unc-14 goa-1 flp-18 egas-3 dop-3 egl-47
lin-39 trpa-1 mec-10 trpl-5 F54E4.4 flp-33 unc-4 C15C8.8 ocrl-1 unc-63 unc-79 odr-3 gpb-2 unc-2 egl-10 tyra-3 flp-9 cat-4 gpa-2 21ur-2262
